myosin II binding
Saccharomyces cerevisiae S288C, Gene Ontology annotations

Binding to a class II myosin, any member of the class of 'conventional' double-headed myosins that includes muscle myosin.

Identifier: GO:0045159
Parent terms: is a myosin binding
Child terms with annotated genes: myosin II light chain binding (2); myosin II heavy chain binding (5)
Aspect: molecular function
Evidence codes: IBA biological aspect of ancestor

Genes annotated directly (2):
- SRO7 (Rab GTPase-binding protein SRO7): enables, IBA
- SRO77 (putative Rab GTPase-binding protein SRO77): enables, IBA

Further genes annotated to more specific terms (6):
BNI5, HOF1, MYO1, MLC1, MLC2, IQG1
